small molecule metabolic process (GO:0044281)
Homo sapiens, miEAA, GO Annotations indirect mature

microRNAs (93):
hsa-miR-101-3p, hsa-miR-103a-3p, hsa-miR-105-5p, hsa-miR-107, hsa-miR-1224-3p, hsa-miR-1225-5p, hsa-miR-1229-5p, hsa-miR-1247-3p, hsa-miR-1251-5p, hsa-miR-126-3p, hsa-miR-126-5p, hsa-miR-1260a, hsa-miR-1260b, hsa-miR-1277-5p, hsa-miR-1295b-5p, hsa-miR-1306-5p, hsa-miR-155-5p, hsa-miR-15a-5p, hsa-miR-15b-5p, hsa-miR-16-5p, hsa-miR-1827, hsa-miR-190a-3p, hsa-miR-1910-3p, hsa-miR-1912-3p, hsa-miR-192-5p,
hsa-miR-195-5p, hsa-miR-202-5p, hsa-miR-20a-5p, hsa-miR-2114-5p, hsa-miR-215-5p, hsa-miR-216a-5p, hsa-miR-2467-3p, hsa-miR-3130-5p, hsa-miR-3189-3p, hsa-miR-337-3p, hsa-miR-340-3p, hsa-miR-3612, hsa-miR-3652, hsa-miR-370-5p, hsa-miR-377-5p, hsa-miR-424-5p, hsa-miR-4255, hsa-miR-4257, hsa-miR-4326, hsa-miR-4430, hsa-miR-4433a-5p, hsa-miR-4482-5p, hsa-miR-4505, hsa-miR-4506, hsa-miR-4524a-5p,
hsa-miR-4524b-5p, hsa-miR-455-3p, hsa-miR-4684-5p, hsa-miR-4709-5p, hsa-miR-4711-3p, hsa-miR-4762-5p, hsa-miR-4780, hsa-miR-4795-3p, hsa-miR-487b-3p, hsa-miR-497-5p, hsa-miR-5011-5p, hsa-miR-503-3p, hsa-miR-503-5p, hsa-miR-511-5p, hsa-miR-517-5p, hsa-miR-5187-5p, hsa-miR-548az-5p, hsa-miR-548n, hsa-miR-548t-5p, hsa-miR-5588-3p, hsa-miR-5589-5p, hsa-miR-5787, hsa-miR-582-5p, hsa-miR-6083, hsa-miR-6086,
hsa-miR-623, hsa-miR-646, hsa-miR-6499-3p, hsa-miR-650, hsa-miR-6511a-5p, hsa-miR-6516-5p, hsa-miR-6728-5p, hsa-miR-6736-3p, hsa-miR-6780b-3p, hsa-miR-6787-3p, hsa-miR-6807-5p, hsa-miR-6827-3p, hsa-miR-6830-3p, hsa-miR-6838-5p, hsa-miR-6842-3p, hsa-miR-7853-5p, hsa-miR-889-5p, hsa-miR-942-5p
